microRNA set: regulation of binding (GO:0051098)
Species: Mus musculus
Database: miEAA, GO Annotations indirect mature

microRNAs (26):
mmu-miR-467f, mmu-miR-669c-3p, mmu-miR-130b-3p, mmu-miR-122-5p, mmu-miR-18b-5p, mmu-miR-29b-2-5p, mmu-miR-181b-5p, mmu-miR-362-3p, mmu-miR-26a-5p, mmu-miR-23b-3p, mmu-miR-136-5p, mmu-miR-27a-3p, mmu-miR-7b-5p, mmu-miR-497b, mmu-miR-18a-5p, mmu-miR-146b-5p, mmu-miR-23b-5p, mmu-miR-466f-3p, mmu-miR-140-5p, mmu-miR-329-3p, mmu-miR-466q, mmu-miR-24-3p, mmu-miR-324-3p, mmu-miR-140-3p, mmu-miR-15a-5p,
mmu-miR-27b-3p
